# RECOMBINANT INTERLEUKIN-8

Organism: Homo sapiens
Source: DGIdb

Targets (4):
- FCGR3A (Fc gamma receptor IIIa): NCI
- FCGR3B (Fc gamma receptor IIIb): NCI
- GYPA (glycophorin A (MNS blood group)): NCI
- TGM2 (transglutaminase 2): NCI
